acetyl-CoA C-acyltransferase activity
Rattus norvegicus, Gene Ontology annotations

Catalysis of the reaction: acyl-CoA + acetyl-CoA = CoA + 3-oxoacyl-CoA.

Identifier: GO:0003988
Synonyms: 2-keto-acyl thiolase activity; 3-ketoacyl coenzyme A thiolase activity; 3-ketoacyl-CoA thiolase activity; 3-ketothiolase activity; acetoacetyl-CoA beta-ketothiolase activity; acetyl-CoA acyltransferase activity
Parent terms: is a acyltransferase activity, transferring groups other than amino-acyl groups
Child terms with annotated genes: acetyl-CoA C-acetyltransferase activity (7)
Aspect: molecular function
Evidence codes: EXP inferred from experiment; IBA biological aspect of ancestor; IDA direct assay; IEA electronic annotation; ISO sequence orthology; ISS sequence or structural similarity

Genes annotated directly (8):
- Acaa1a (acetyl-CoA acyltransferase 1A): enables, IDA PMID:9325339; IEA; IBA; ISO
- Acaa1b (acetyl-Coenzyme A acyltransferase 1B): enables, EXP PMID:10064897; IEA; IBA; ISO
- Acaa2 (acetyl-CoA acyltransferase 2): enables, IDA PMID:11879205; IDA PMID:16476568; IEA; ISO
- Acat2l1 (acetyl-CoA acetyltransferase 2-like 1): enables, IEA
- Hadha (hydroxyacyl-CoA dehydrogenase trifunctional multienzyme complex subunit alpha): enables, IDA PMID:1730633
- Hadhb (hydroxyacyl-CoA dehydrogenase trifunctional multienzyme complex subunit beta): enables, IDA PMID:1730633; IEA; ISS; ISO
- Podn (podocan): enables, IEA
- Scp2 (sterol carrier protein 2): enables, IDA PMID:8063752; IDA (has input 3-oxooctadecanoyl-CoA(4-); has output palmitoyl-CoA(4-)) PMID:9245689; IDA PMID:9325339; IEA

Further genes annotated to more specific terms (2):
Acat1, Acat2
